Organism: Homo sapiens
Source: ChEA3 tissue library, liver
Content: genes co-expressed with the factor in samples of this tissue

Co-expressed genes (300):
OC90, RP5-1168A5.1, FGF4, DLX5, CTC-232P5.4, FGF9, KRT31, RP11-108B14.4, AKR1B1P7, RPL23AP96, RP11-451J24.1, RP11-851M3.1, KRT35, RPL7P13, RP11-230C9.1, RP11-356M20.2, SOCS2P2, THAP5P1, IGBP1P4, RPL9P5, GPR83, SP6, AMBN, MTCYBP7, RP11-568J23.1,
CHCHD2P11, RP11-229M1.2, RP11-793I11.1, SP9, IQCF1, FGF17, RPRML, XXBAC-BPG541D20.6, RPL35AP31, TOMM20P3, BTBD7P1, AGGF1P1, CTC-308K20.3, TIMM9P3, KB-1410C5.4, RPSAP44, RPL6P25, TSEN15P2, RP11-57G10.1, RP11-300I6.5, TMEM248P1, RP11-1134I14.6, GPM6A, RPS2P24, RP11-318A15.7,
RP11-346C16.4, RP11-302F12.1, TRAV29DV5, RPL30P1, IGKV1-13, CCNL2P1, RP11-621K7.1, NDUFAF4P1, CIB3, TRBV6-4, TRBV23-1, MTND5P13, GAPDHP41, NKX2-8, MTND2P6, RP11-24H1.1, POMC, RP11-111F5.2, PNMA8B, CTD-3107M8.2, RP11-483K5.2, BNIP3P37, MUSTN1, RP11-144G6.13, HMGN1P15,
RPL36AP26, FGF3, NMNAT1P3, TTC21A, RP11-345J4.1, RPL34P27, ACTRT1, TAS2R40, RBM43P1, TRAV38-2DV8, RP11-563H6.1, PURG, CD1E, RPL31P7, RPL30P10, CLLU1-AS1, ZNF302, APOOL, FHL3, FCGR1CP, REM1, RPS3AP33, AC013262.1, ASB10, MTND2P8,
SEZ6L, EML1, GTF2F2P1, FTLP10, BMP7, NKAIN4, OR7E4P, EN1, DPH7, MEIKIN, CR2, TMTC3, IGDCC3, AGGF1P2, RP11-263K19.8, IGHEP2, RP11-170N16.2, PSMA6P2, RP11-281J9.1, ADAM3A, PLN, CLCN1, RPL37A, RP3-395C13.1, SNX21,
RNF17, BTF3P15, PPIAL4D, CTXN1, SORCS3, RP11-34E5.4, RP11-165H4.2, RPL23, C17orf100, OR51E1, WIF1, LDAH, SLC25A35, ADAM5, LIN52, RP11-38C17.1, AC019181.3, ARHGEF33, RP11-157G21.2, TYR, CD8B, THAP8, PRSS40A, TMEM183A, AL356289.1,
PPIAP33, ISYNA1, XXBAC-BCX105G6.12, LCMT2, ANKRD34A, DLX3, SCT, GRAP, RP11-289K10.1, ATP5PBP3, TEKT3, RP13-93L13.2, SERPINH1P1, GABRA3, CTA-351J1.1, XXBAC-BCX360G3.2, XXBAC-BPG554J19.2, PDE1B, SP7, CEACAMP10, RANGRF, RP9P, POLR1D, GDPD5, RPS28P7,
TAF1L, HRC, HNRNPCP6, CNMD, AC091654.7, RP11-562A8.1, FBXL9P, OSTF1P1, FGF8, AC010150.1, RP5-1116H23.1, RP11-758N13.3, ARL5AP2, CTD-2206G10.2, CYP27C1, ACTA2, RAMP2, CTD-2182N23.1, KCNA1, RP11-529J17.3, CTB-49A3.1, RP11-112N19.2, HOXA2, MTND4P13, ADAT3,
RPSAP12, MFAP1P1, RAB38, TNRC18P2, HTR3C, RP11-452N17.1, MTND4LP30, NOTUM, SUSD5, ALKAL1, FAAP20, KBTBD12, ISM2, ASCL2, B4GALT3, P3H1, RPL3P10, EFCAB6, STRA6, RP11-567M21.3, CTD-2542C24.2, RPL12P1, RPS9, RP11-119H12.1, TBC1D3H,
KRT43P, SHISA6, THEMIS, INTS9, NECAP2, PRR19, BMX, RP11-192C21.1, MTCO1P14, HNRNPA1P15, RPS19, GAPDHP67, RP11-193H5.8, CD300C, B3GLCT, RP11-390P2.2, ZNF570, RPS3P6, AC007325.1, RPL34, GTF2IRD1P1, AFAP1L1, PPIAP16, NANOS3, RP11-624J6.2,
NEPNP, ASB2, RP11-51L5.1, BACC1, MIER2, OR1G1, CENPO, DNAJC5B, PIGZ, TPT1P5, LPAR6, MSX2, RPS4XP3, GNG4, RPL35A, PMS2P1, GPATCH1, RPS7, SLC7A13, MINDY4, RPL19, SIT1, CAPN9, WASHC1, RP11-245G13.1,
RPS13, RPL5P11, CENPCP1, FGD5P1, SUMO2, BHLHE23, VENTXP4, LDLRAD2, MRPL10, CD6, UNC93B6, CEMP1, EIF3F, SPATA32, PTP4A3, DNMT3A, FEV, SYNE1, WDR75, GAP43, PRAMEF1, LAP3P2, RPL10P3, TMEM69, GS1-111G14.1

Transcription factor: PHOX2A (paired like homeobox 2A)
